# abnormal T cell morphology

Organism: Mus musculus
Source: Mouse Genome Informatics, Mammalian Phenotype annotations of single-gene genotypes
Further genes annotated only to more specific terms: 844

any structural anomaly of lymphocytes that are responsible for cell-mediated immunity and immune system regulation

Genes whose perturbation gives this phenotype (45):
- Aire (autoimmune regulator): Aire<tm1Pltn>/Aire<tm1Pltn> PMID:11854172
- Aktip (AKT interacting protein): Fts/Fts<+> PMID:8598454
- Bcl11b (B cell leukemia/lymphoma 11B): Bcl11b<tm1Jpk>/Bcl11b<tm1Jpk> PMID:12717433
- Cacybp (calcyclin binding protein): Cacybp<GT(OST39970)Lex>/Cacybp<GT(OST39970)Lex> PMID:16413921
- Ccdc86 (coiled-coil domain containing 86): Ccdc86<tm1Hfuj>/Ccdc86<+> PMID:19528538
- Cd247 (CD247 antigen): Cd247<tm1Mal>/Cd247<tm1Mal> PMID:10072519
- Cd274 (CD274 antigen): Cd274<tm1Lpc>/Cd274<tm1Lpc> PMID:18490751
- Cd3e (CD3 antigen, epsilon polypeptide): Cd3e<tm1Lov>/Cd3e<tm1Lov> PMID:9843989; Cd3e<tm1.1Lov>/Cd3e<tm1.1Lov> PMID:9843989
- Ctla4 (cytotoxic T-lymphocyte-associated protein 4): Ctla4<tm1Shr>/Ctla4<tm1Shr> PMID:7584144
- Ddit3 (DNA-damage inducible transcript 3): Ddit3<tm2.1Dron>/Ddit3<tm2.1Dron> PMID:24662293
- Dntt (deoxynucleotidyltransferase, terminal): Dntt<tm1Tok>/Dntt<tm1Tok> PMID:10792495
- Dock2 (dedicator of cyto-kinesis 2): Dock2<m2Anu>/Dock2<m2Anu>
- Elmo1 (engulfment and cell motility 1): Elmo1<M4Btlr>/Elmo1<M4Btlr>
- Fas (Fas cell surface death receptor): Fas<lpr>/Fas<lpr> PMID:3009614; Fas<lpr>/Fas<lpr> PMID:6609979
- Fasl (Fas ligand): Fasl<gld>/Fasl<gld> PMID:3009614
- Gphr (golgi pH regulator): Gpr89<ex>/Gpr89<ex> PMID:32220963
- H2-Aa (histocompatibility 2, class II antigen A, alpha): H2-Aa<b-tm1Blt>/H2-Aa<b-tm1Blt> PMID:8398989
- Il18 (interleukin 18): Il18<tm1Khe>/Il18<tm1Khe> PMID:10816504
- Il2ra (interleukin 2 receptor, alpha chain): Il2ra<tm1Dw>/Il2ra<tm1Dw> PMID:7584142
- Il2rb (interleukin 2 receptor, beta chain): Il2rb<M3Btlr>/Il2rb<M3Btlr>
- Irf1 (interferon regulatory factor 1): Irf1<tm1Cwe>/Irf1<tm1Cwe> PMID:7957048
- Itk (IL2 inducible T cell kinase): Itk<tm1Litt>/Itk<tm1Litt> PMID:19009524
- Jak3 (Janus kinase 3): Jak3<tm1Tks>/Jak3<tm1Tks> PMID:8777722
- Lat (linker for activation of T cells): Lat<tm1Les>/Lat<tm1Les> PMID:10204488
- Lck (lck proto-oncogene, Src family tyrosine kinase): Lck<tm1Mak>/Lck<tm1Mak> PMID:10072519
- Mirc33: Mirc33<tm1.1Cwh>/Mirc33<tm1.1Cwh> PMID:22772450
- Mtor (mechanistic target of rapamycin kinase): Mtor<tm1Lgm>/Mtor<tm1Lgm> PMID:21079150
- Ncaph2 (non-SMC condensin II complex, subunit H2): Ncaph2<nes>/Ncaph2<nes> PMID:17640884
- Pgap3 (post-GPI attachment to proteins 3): Pgap3<tm1.1Ymra>/Pgap3<tm1.1Ymra> PMID:22227195
- Ppp3cb (protein phosphatase 3, catalytic subunit, beta isoform): Ppp3cb<m5Btlr>/Ppp3cb<m5Btlr>
- Ptpn22 (protein tyrosine phosphatase, non-receptor type 22 (lymphoid)): Ptpn22<tm1.1Draw>/Ptpn22<tm1.1Draw> PMID:23619366; Ptpn22<tm1.1Draw>/Ptpn22<+> PMID:23619366
- Ptprc (protein tyrosine phosphatase receptor type C): Ptprc<loc>/Ptprc<loc>
- Rabl3 (RAB, member RAS oncogene family-like 3): Rabl3<xm>/Rabl3<xm> PMID:32220963
- Rag1 (recombination activating 1): Rag1<tm1Mom>/Rag1<tm1Mom> PMID:1547488; Rag1/Rag2<tm1Mnz>/Rag1/Rag2<tm1Mnz> PMID:15021880
- Rag2 (recombination activating gene 2): Rag1/Rag2<tm1Mnz>/Rag1/Rag2<tm1Mnz> PMID:15021880
- Rasgrp1 (RAS guanyl releasing protein 1): Rasgrp1<M4Btlr>/Rasgrp1<M4Btlr>
- Relt (RELT tumor necrosis factor receptor): Relt<tm1Hlee>/Relt<tm1Hlee> PMID:30138536
- Rorc (RAR-related orphan receptor gamma): Rorc<tm1Litt>/Rorc<tm1Litt> PMID:28846085
- Sash3 (SAM and SH3 domain containing 3): Sash3<tm1Hlz>/Sash3<tm1Hlz> PMID:16227612
- Skint1 (selection and upkeep of intraepithelial T cells 1): Skint1<m1Tac>/Skint1<m1Tac> PMID:18408721
- Tcf12 (transcription factor 12): Tcf12<m4Btlr>/Tcf12<m4Btlr>
- Tcra (T cell receptor alpha chain): Tcra<tm1Mjo>/Tcra<tm1Mjo> PMID:1604321
- Tcrb (T cell receptor beta chain): Tcrb<tm1(Tcrb)Chb>/Tcrb<tm1(Tcrb)Chb> PMID:19380806; Tcrb<tm1(Tcrb)Chb>/Tcrb<tm1Slek> PMID:19380806
- Tgfb1 (transforming growth factor, beta 1): Tgfb1<tm1(Tgfb3)Kul>/Tgfb1<tm1(Tgfb3)Kul> PMID:24056369
- Xrcc6 (X-ray repair cross complementing 6): Xrcc6<tm1Fwa>/Xrcc6<tm1Fwa> PMID:9390689

Identifier: MP:0008037
Synonyms: abnormal T lymphocyte morphology; abnormal T-cell morphology; abnormal T-lymphocyte morphology; T lymphocyte abnormalities; T lymphocyte defects; T-cell abnormalities
Parent terms: is a abnormal lymphocyte morphology
Child terms with annotated genes: abnormal T cell differentiation (299); abnormal effector T cell morphology (627); abnormal regulatory T cell morphology (110); abnormal T cell number (826); abnormal gamma-delta T cell morphology (81); abnormal intraepithelial T cell morphology (26); abnormal memory T cell morphology (161); abnormal alpha-beta T cell morphology (637)
